# 2-methylcitrate synthase activity

Organism: Aspergillus nidulans FGSC A4
Source: Gene Ontology annotations
Aspect: molecular function
Evidence codes: IBA biological aspect of ancestor; IDA direct assay; IEA electronic annotation

Catalysis of the reaction: H2O + oxaloacetate + propanoyl-CoA = (2R,3S)-2-methylcitrate + CoA + H+.

Genes annotated directly (1):
- mcsA (citrate (Si)-synthase mcsA): enables, IDA PMID:10712680; IBA; IEA

Identifier: GO:0050440
Parent terms: is a acyltransferase activity, acyl groups converted into alkyl on transfer
